Organism: Homo sapiens
Source: Enrichr library Rare Diseases AutoRIF ARCHS4 Predictions
Set type: genes associated with a disease
Resource: https://amp.pharm.mssm.edu/geneshot/

Genes (200):
DHX30, TOP3B, GATD1, IPO4, CKAP5, EP400, CAPRIN1, PRMT1, UBE2S, KDM1A, KHSRP, CDK16, L2HGDH, TRIM28, TRRAP, URB1, ZMYM3, HNRNPA1, CHERP, DHX9, SF3A2, CCAR2, DHFR, PLCG1, TOMM40,
PRKDC, MDC1, NUP205, PLXNA1, CDC25A, PFAS, SRCAP, CDH24, ESPL1, NUP188, CHAF1A, KIFC1, RCC2, KDM5C, TICRR, CBX2, IGF2BP1, MCM4, INCENP, LIG1, LONP1, TCF3, NONO, NACC1, USP5,
SNRPA, PES1, AARS2, MKI67, EPN1, CPSF1, WDR90, GJC1, TNPO2, HNRNPL, KPNB1, NCAPG2, POLD1, CHD4, ZNF598, SPINDOC, MTOR, SLC1A5, LMNB1, PLCXD1, MCM3AP, H2AX, SCRIB, HNRNPUL1, MCM7,
E2F1, TRAP1, NCAPD2, IQGAP3, GANAB, MYO19, STRN4, TBCD, SMARCC1, EIF4G1, NCAPD3, GCN1, ORC4, CARM1, VARS1, FUS, RAVER1, MTA1, EIF3B, MYBBP1A, BAG6, EHMT1, CLUH, PHRF1, PARP1,
HIRA, PRC1, PRPF8, IGF2BP3, HCFC1, ZNF445, TUBB, MTA2, SMARCA4, SMPD4, FOXM1, AGRN, ACACA, FANCI, U2AF2, AHCY, TCOF1, HUWE1, SRRT, GATAD2A, CNOT1, WDR62, XPO1, WDR5, NUP210,
PPP5C, ZBTB12, EHMT2, LMNB2, PPM1G, PTK7, DHX37, FBXL19, EIF3C, RFWD3, POLR1A, PRRC2A, SREBF2, PELP1, SMO, MCM2, CHTF18, SMG5, ATAD3A, PDCD11, XPO5, SNRNP200, FANCA, CSNK1E, DBN1,
THOP1, POLE, IPO5, GTF2I, SYMPK, PGAM5, ACIN1, FKBP4, ATAD3B, SMC1A, CTB-50L17.10, EPHB4, INTS1, HNRNPA3, EEF2, DDX11, PTPRS, DDB1, PRR12, TAF15, POM121, NSD2, UBA1, LARP1, RANGAP1,
PTBP1, NOC2L, GTF3C1, ILF3, DAZAP1, MAZ, PRPF19, CDCA5, CDT1, NT5DC2, SF3B3, PRRC2B, MYBL2, ANKLE2, LLGL1, RAC3, ATXN2L, TONSL, RPTOR, TIMELESS, ZC3H7B, POLR2A, PKMYT1, SSRP1, SMARCD1

Gene set: Craniofrontonasal dysplasia
